increased liver adenoma incidence
Mus musculus, Mouse Genome Informatics, Mammalian Phenotype annotations of single-gene genotypes

greater than the expected number of a benign epithelial neoplasm with a glandular organization arising in the liver, occurring in a specific population in a given time period

Identifier: MP:0003324
Synonyms: increased hepatocellular adenoma incidence
Parent terms: is a increased liver tumor incidence; is a increased adenoma incidence

Genes whose perturbation gives this phenotype (20):
- Bhlha15 (basic helix-loop-helix family, member a15): Bhlha15<tm2(Kras)Skz>/Bhlha15<+> PMID:16397237
- Msh2 (mutS homolog 2): Msh2<tm1Rak>/Msh2<+> PMID:10992298
- Cbx7 (chromobox 7): Cbx7<tm1Afus>/Cbx7<tm1Afus> PMID:22214847; Cbx7<tm1Afus>/Cbx7<+> PMID:22214847
- Rassf1 (Ras association (RalGDS/AF-6) domain family member 1): Rassf1<tm1Gpp>/Rassf1<tm1Gpp> PMID:26980762
- Nbn (nibrin): Nbn<tm1Zqw>/Nbn<+> PMID:14612522
- Pex1 (peroxisomal biogenesis factor 1): Pex1<tm1.1Hrw>/Pex1<tm1.1Hrw> PMID:31207289
- Fah (fumarylacetoacetate hydrolase): Fah<tm1Mgo>/Fah<tm1Mgo> PMID:7545495
- Bhmt (betaine-homocysteine methyltransferase): Bhmt<tm1.2Zei>/Bhmt<tm1.2Zei> PMID:21878621
- Trim24 (tripartite motif-containing 24): Trim24<tm1.1Los>/Trim24<tm1.1Los> PMID:18026104
- Gtf2ird1 (general transcription factor II I repeat domain-containing 1): Gtf2ird1<Tg(Alb1-Myc)166.8Sst>/Gtf2ird1<+> PMID:8701981
- Entpd5 (ectonucleoside triphosphate diphosphohydrolase 5): Entpd5<tm1Rre>/Entpd5<tm1Rre> PMID:19176496
- Stk11 (serine/threonine kinase 11): Stk11<tm1Tpm>/Stk11<+> PMID:12218179
- Nr1h4 (nuclear receptor subfamily 1, group H, member 4): Nr1h4<tm1Gonz>/Nr1h4<tm1Gonz> PMID:17183066; Nr1h4<tm1Gonz>/Nr1h4<tm1Gonz> PMID:17283114
- Sav1 (salvador family WW domain containing 1): Sav1<tm1.1Gpp>/Sav1<+> PMID:26980762
- Xpa (xeroderma pigmentosum, complementation group A): Xpa<tm1Tnka>/Xpa<tm1Tnka> PMID:11960916
- Ahr (aryl-hydrocarbon receptor): Ahr<tm1Gonz>/Ahr<tm1Gonz> PMID:9396142
- Pms2 (PMS1 homolog2, mismatch repair system component): Pms2<tm1.1Wed>/Pms2<tm1.1Wed> PMID:20624957
- Ccndbp1 (cyclin D-type binding-protein 1): Ccndbp1<tm1Riet>/Ccndbp1<tm1Riet> PMID:17256742
- Pten (phosphatase and tensin homolog): Pten<tm1Rps>/Pten<+> PMID:9990064
- Rad50 (RAD50 double strand break repair protein): Rad50<tm4.1Jpt>/Rad50<+> PMID:24532689; Rad50<tm4Jpt>/Rad50<+> PMID:24532689
